SEMA4F (Homo sapiens): relations recorded in curated interaction databases

SEMA4F interacts with ADAM33 (IntAct/BioGRID) [PMID 28514442, 33961781]; ARSL (BioGRID) [PMID 33961781]; ATP1B3 (BioGRID) [PMID 26186194]; CD1E (IntAct/BioGRID) [PMID 28514442, 33961781]; CHRNA4 (BioGRID) [PMID 33961781]; CHRNB4 (BioGRID) [PMID 33961781]; CLEC12B (BioGRID) [PMID 33961781]; CLEC2D (BioGRID) [PMID 33961781]; CRLF2 (BioGRID) [PMID 33961781]; DEFB135 (BioGRID) [PMID 33961781]; DLG4 (HPRD) [PMID 11483650]; GALNT10 (BioGRID) [PMID 33961781]; GRIA3 (IntAct/BioGRID) [PMID 28514442, 33961781]; HLA-DQA1 (BioGRID) [PMID 33961781]; HLA-DQB1 (BioGRID) [PMID 33961781]; HLA-DRB1 (IntAct/BioGRID) [PMID 28514442, 33961781]; HLA-DRB3 (BioGRID) [PMID 26186194]; HMGA1 (HPRD) [PMID 16293633]; HNRNPC (IntAct/BioGRID) [PMID 30021884]; HSF1 (BioGRID) [PMID 36339263]; ITM2B (IntAct/BioGRID) [PMID 26186194, 28514442, 33961781]; KLRC1 (BioGRID) [PMID 33961781]; MKRN2 (BioGRID) [PMID 32460013]; NRP2 (HPRD) [PMID 9856463]; PSCA (BioGRID) [PMID 33961781].
SEMA4F interacts with PTCH1 (BioGRID) [PMID 26186194]; RND3 (BioGRID) [PMID 31871319]; RNF123 (BioGRID) [PMID 29676528]; SCGB1D1 (BioGRID) [PMID 33961781]; TMEM106A (BioGRID) [PMID 33961781]; TMEM25 (BioGRID) [PMID 26186194, 33961781]; TMEM30B (IntAct/BioGRID) [PMID 28514442, 33961781]; TMPRSS11B (IntAct/BioGRID) [PMID 28514442, 33961781]; TOP3B (BioGRID) [PMID 35748872]; USO1 (IntAct/BioGRID) [PMID 28514442, 33961781].